GO term: glycogen phosphorylase activity
Species: Pseudomonas aeruginosa PAO1
Database: Gene Ontology annotations
Description: Catalysis of the reaction: glycogen + phosphate = maltodextrin + alpha-D-glucose 1-phosphate.
Identifier: GO:0008184
Parent terms: is a 1,4-alpha-oligoglucan phosphorylase activity
Aspect: molecular function
Evidence codes: IBA biological aspect of ancestor; IEA electronic annotation

Genes annotated directly (1):
- glgP (glycogen phosphorylase): enables, IEA; IBA
